cataract 16 multiple types
Drosophila melanogaster, Alliance of Genome Resources disease annotations

A cataract that has material basis in heterozygous or homozygous mutation in the CRYAB gene on chromosome 11q.

Identifier: DOID:0110250
Synonyms: CATARACT, CONGENITAL LAMELLAR; CTRCT16
Parent terms: is a autosomal dominant disease; is a autosomal recessive disease; is a cataract
Evidence codes: IEA electronic annotation

Associated genes (8):
- Hsp67Ba (Heat shock gene 67Ba): implicated via orthology, IEA based on CRYAB (Hsa), Cryab (Mmu)
- CG13133 (uncharacterized protein): implicated via orthology, IEA based on CRYAB (Hsa), Cryab (Mmu)
- CG4461 (uncharacterized protein): implicated via orthology, IEA based on CRYAB (Hsa), Cryab (Mmu)
- Hsp67Bc (Heat shock gene 67Bc): implicated via orthology, IEA based on CRYAB (Hsa), Cryab (Mmu)
- Hsp23 (Heat shock protein 23): implicated via orthology, IEA based on CRYAB (Hsa), Cryab (Mmu)
- Hsp26 (Heat shock protein 26): implicated via orthology, IEA based on CRYAB (Hsa), Cryab (Mmu)
- Hsp22 (Heat shock protein 22): implicated via orthology, IEA based on CRYAB (Hsa), Cryab (Mmu)
- l(2)efl (lethal (2) essential for life): implicated via orthology, IEA based on CRYAB (Hsa), Cryab (Mmu)
